Organism: Rattus norvegicus
Source: Gene Ontology annotations
Aspect: biological process
Evidence codes: IBA biological aspect of ancestor; IDA direct assay; IEA electronic annotation; ISO sequence orthology; ISS sequence or structural similarity

Genes annotated directly (7):
- Pgr (progesterone receptor): acts upstream of or within, ISO
- Cd34 (CD34 molecule): involved in, ISS; ISO
- Pdgfb (platelet derived growth factor subunit B): involved in, ISS; ISO
- Tnfsf11 (TNF superfamily member 11): acts upstream of or within, ISO
- Mir21 (microRNA 21): involved in, IDA (occurs in cardiac muscle cell) PMID:24743145
- Cgas (cyclic GMP-AMP synthase): involved in, IBA; IEA; ISO
- Fgf2 (fibroblast growth factor 2): involved in, IDA (has start location fibroblast of cardiac tissue; has end location cardiac muscle cell) PMID:28679962

GO term: paracrine signaling
The transfer of information from one cell to another, where the signal travels from the signal-producing cell to the receiving cell by passive diffusion or bulk flow in intercellular fluid. The signaling cell and the receiving cell are usually in the vicinity of each other.
Identifier: GO:0038001
Synonyms: paracrine signalling
Parent terms: is a cell-cell signaling
